Organism: Rattus norvegicus
Source: Rat Genome Database disease ontology annotations
Further genes annotated only to more specific terms: 707
Evidence codes: ISO sequence orthology

Genes annotated directly (2):
- Bdnf (brain-derived neurotrophic factor): ISO PMID:10536212
- Cenpb (centromere protein B): ISO PMID:18520322

Disease: inner ear disease
An auditory system disease that is located in the part of the ear that contains organs of the senses of hearing and equilibrium.
Identifier: DOID:2952
Synonyms: inner ear diseases; Labyrinth Disease; labyrinth diseases; labyrinthine disease
Parent terms: is a auditory system disease
Child terms with annotated genes: sensorineural hearing loss (545); otosclerosis (8); vestibular disease (230); otitis interna (2); cochlear disease (8)
